Gene list: JDP2
Organism: Homo sapiens
Source: Harmonizome dataset JASPAR Predicted Human Transcription Factor Targets 2025
Set type: transcription factor
Association: target gene-transcription factor associations predicted using known transcription factor binding site motifs
Measurement: association by computational motif search
Jun dimerization protein 2.  (NCBI Entrez Gene Database, 122953)
Link: https://ncbi.nlm.nih.gov/gene/122953

Genes (2500):
H4C15, GYG2, H3C7, RUNDC3B, H2AC11, AKR1C1, ZKSCAN3, PRR20E, MPZ, NLRP8, SFTPA2, NLRP4, CABP5, GYPE, KLC3, OTUB2, SOCS4, NDRG4, COPS5, SMARCAL1, SPX, CLCA2, OPN1MW3, CD163L1, PMPCB,
DHX34, DIDO1, RNASE7, EPAS1, CHURC1-FNTB, IL33, ZC2HC1B, PPP2R3B, PCNX4, CRLF2, RGPD1, LBP, NT5C1B-RDH14, IQCF1, OR14A2, PFKFB2, OR2T6, IL17F, PLPP6, FAM25G, SMR3B, DDX18, SELENOP, IL9R, SLC38A1,
SPATA31D4, SPATA31D3, PGAP1, GTF2IRD1, ASCL4, MRPL37, SLAMF9, PP2D1, NANOS3, UBAP1L, CREB3L4, FZR1, MMP12, OR13C2, CARD16, NUP35, KRTAP6-1, FMC1-LUC7L2, ASMT, SLFN14, PCDHA5, ZNF22, CD22, DIO2, OR4F15,
EYA1, ASDURF, PNKD, OR4C46, HECA, RNF7, SLC22A7, CHGA, TMEM247, COX7B2, AMOTL1, DNPEP, GLT6D1, SPACA4, UBE2E3, KLF18, ANGEL1, CEP95, CD180, VPS72, SPATA2, SLC41A3, CHCHD2, DUSP12, NLRP1,
TMPRSS4, PINX1, RBPJ, PTRH2, GIMAP1, GIMAP1-GIMAP5, FAM236C, ROPN1B, KRTAP4-5, KRTAP5-7, UGT2B15, TEX13D, ZNF138, FGB, PXDNL, CDC73, KRTAP4-8, MYH15, OR11H7, XAGE1A, TAF11L11, TEX50, CAV2, FABP9, TMIGD3,
PADI1, ANK2, CABS1, RPL3L, EFCAB3, CSDE1, ADH7, PSMA6, APEX1, MGP, GABARAPL1, SOAT2, CRIPTO3, TRIM49, NOL6, ZNF234, PLAC8L1, ANKRD20A1, CYLC1, DEFB103A, BPY2B, BPY2, HLA-DQB2, CFAP73, OR6K6,
ATAD1, CTR9, SMIM20, IL24, DEFB103B, LY6G6F, C1D, SERPINA9, IL36G, SUV39H1, LPXN, ZNF185, PTTG2, IL36R, TSPAN6, OR4D1, CDCA4, LIN28B, LIPH, GBP5, RBMS2, TAAR9, SPDYE18, EMC10, DDHD2,
PMEL, PPIAL4E, LILRB1, GLIS3, EDDM3B, FPGT-TNNI3K, CD200R1, CXCL10, ANKFN1, GPR141, OR4F6, GPHRA, GPR3, EMCN, NRXN1, GAPDHS, WSB1, PDCD1LG2, PPM1B, SIRT4, SPAG4, TCEAL7, ZC3HAV1, IBSP, RNF212B,
ZNF146, ITIH2, GZMB, DISP1, MOGAT1, ISCA1, VASP, KRTAP9-2, PEF1, SLC19A1, LGALS12, VTA1, SERPINA2, PPP1R15A, PORCN, DPEP1, OR51T1, SLC25A36, SLC35B3, MAGEA3, ACTBL2, PLIN2, RAD17, ALKBH7, OR2B3,
PPIP5K2, ZXDB, FKBP2, GPR87, SSBP1, XPOT, NOX3, FCMR, TMEM209, HERC6, TAS2R42, SCYGR2, RAB2B, IL3RA, RGS2, UBA5, COPS3, ACR, ZBED1, DHRSX, SUPV3L1, IL31RA, SGK3, SPACA7, OSGEP,
KRTAP21-3, CTAGE8, RIMBP2, POLR1B, TRAPPC8, LRRC2, CYB5R2, ATP13A3, GIPC3, KRT31, CSF2RA, FHL5, RPL10L, TRMT10A, SEPHS2, CHD1L, MRPS16, VSIG2, POLG2, MRGPRX2, IAPP, HTATIP2, TNFAIP6, DUSP28, CASP14,
TPSB2, SRFBP1, ZNF473, ARSH, DUT-AS1, MAGEB2, BBC3, DHDDS, ADRA1B, IGF1, PRR5L, YIPF1, TRMT9B, MUL1, MAP4K2, TBC1D3G, SPATA31D1, LETM2, CXXC1, TAS2R39, GALNT5, TM2D1, LHFPL2, REG1A, TPRX2,
PVRIG, DKK4, TNFSF13B, KRR1, SPDYE8, LMOD2, OR13C5, OR51E2, OR51C1, UFC1, SCML1, RNF141, SERPINA6, PRPS1L1, CDH15, LGMN, LINC02268, SEMA4C, CYB5B, PTGDR, LRIG3, FUT5, THUMPD3, SRGAP2, CLEC2A,
PBX1, POTEF, REP15, KRTAP2-3, CADPS, OR4F17, MPP7, TFEC, CSF1, PNPLA8, UGT1A10, CLEC1B, OR10A4, DCAF11, NPRL2, EMP1, SLC22A10, GBP7, SCGB1D4, CHMP5, ERVV-2, LRRC53, TEX264, MICAL2, CDH19,
IL3, DAB2, OR4M2B, OR52B2, SPINK6, OSBPL6, SCG5, TNS4, MS4A5, TRIM22, KRTAP19-8, PRPF19, GPR15LG, BCO2, IARS1, FETUB, TMEM39B, CCDC172, KLK10, HTR3A, PCDHA9, OR10R2, GCC1, SLC6A18, OR10A6,
ETDB, HPCA, MPV17, SYNE2, LZTS1, TOMM40, ANTXRL, TREM1, MGAM, DMD, MICALL1, ZNF567, EPHB3, AMPD2, SCRG1, UGT3A1, GARIN1A, P2RX3, OR8D4, TRIM40, OR7C2, TNFSF14, HLA-DQA1, N4BP1, ARL4D,
LY6G6F-LY6G6D, MRLN, IL2RB, LILRA6, FUT2, MYO1B, OR52A5, DEFB116, MAPK13, OR6C3, TRIM51G, BAAT, CDH10, PNLIPRP3, TRPC6, SOD3, CD300E, FDCSP, CYP3A7-CYP3A51P, GARIN5A, OR5K4, PLAAT1, CMC4, HLA-DOB, CBLN2,
OR4D9, APOH, LY96, LILRB4, FMO3, VEPH1, SP8, ZNF547, RNF223, CPA6, ERCC6L2, DNASE1L3, ZBBX, CCL14, SLC39A13-AS1, RFX1, H3C13, RBM3, OR7D2, ASB15, IPO5, CFAP44, SRRM5, SLC25A37, POT1,
COLGALT1, RND3, SNAPC5, IRF2-DT, STMN4, ABCE1, UGT2B28, TLR4, LELP1, N4BP3, ATP7A, PGK1, MMAB, BBOX1, ZNF562, MCM10, OR10H3, TIPRL, TMEM144, SPATA31H1, ENTHD1, TBC1D26, MAGEB5, TMSB15C, KCTD18,
ZC3H3, DESI2, NMBR, PCNP, ZNF713, ZNF623, KIFAP3, SDC2, DCUN1D1, EXOG, RBM23, ADAMTS13, TM9SF4, SSU72L2, SSU72L1, SSU72L4, GPATCH2L, SMCO2, COLEC10, HPS5, MKRN2OS, SULT1C4, ATF7IP2, OR51A2, ZNF630,
KRT17, STK38L, GDNF, SCIMP, LRRC74A, OR2I1, NEK1, CCN4, CDK2AP2, TSSK1B, BDKRB1, GSTO2, NPIPA5, TMEM39A, TAF11L7, PRAMEF6, YTHDC2, FOSB, GIN1, OR56B1, MAGEB6B, OR5AN1, OR56A5, BTNL2, REG4,
CEACAM21, BCL2A1, BMP10, PRAMEF11, ZNF705B, PMCH, H2BC15, C3AR1, PRKCB, TAC1, CBY2, CLCN3, SLC35B4, PI15, AKAP12, MAGEA12, CSAG1, ZBED3, CSNK1G3, OR4N4, POLR2M, OR6K3, NEU2, RNF182, ADGRG3,
RNF148, TOX4, RBSN, WBP2NL, UGT2B10, VIT, MAP3K20, SLC9B1, CYLC2, OR11H1, OR11H12, EID2B, THAP3, LENG8, AREG, COA6, IFIT1B, TECPR2, CINP, PRPF38B, MRPL13, OR10X1, CLDN2, FAM170A, CATSPER1,
ZNF24, ZNF510, PRAMEF26, MAGEL2, BCS1L, CCDC174, LMBR1L, LOC100996750, LGI1, CPB2, NLRC4, FOXK2, ANKS4B, PKIB, SERINC1, SIAE, PLG, SLTM, ADCK5, H2AC25, CHRNB3, ZNF268, ADIPOR2, SNAP47, CIBAR1,
AGAP6, RGL4, CAPZA3, PLCZ1, SIGLEC7, NLRP11, OR10H4, OR2D2, H2BC4, CFH, LRRC43, VAPB, RAB11A, TRPC1, MTTP, RAMP2, PRSS23, CRK, CMSS1, DCDC2B, RIOK2, BCO1, TMEM252, UBE2NL, BPIFA3,
ROS1, SLC35C1, OR10K1, TNFRSF11B, KLKB1, CNOT6, CASP1, GNRH1, PRPF18, KLHL8, ITPKC, MAGEA2B, SCGB1D1, CEP164, SLC22A14, CHEK1, DLC1, FMO5, NTS, USP6, YTHDF3, ZNF354A, NMRK2, LTN1, DYNLT3,
PYDC5, PIK3CG, USP8, TAS2R41, OR5B17, IL15, ABCG1, SNX15, CAMKK1, PSMA7, H3-5, ZNF217, PSMC2, GPD2, SERPINA7, ZNF764, SPATA7, TAGLN2, ITGA2B, IKZF3, MMP7, ATP10B, NSUN7, KIF5A, CEP295NL,
CD84, PIK3R6, SPANXN1, FKBP15, TRIM6-TRIM34, FFAR2, OR6F1, AURKC, H2AP, NMUR2, ESM1, TRIM49D2, UBE2B, RNF11, PMS1, ORMDL1, ZNG1F, INSIG1, TSR2, GABRR2, STK25, OR4K5, CDRT15L2, MARCHF2, THAP5,
ITGB5, OR11H6, PVALB, DEFB4A, C1QTNF2, TRIM26, RUNX2, BIN3, CEACAM16, ING3, LUZP1, GPC6, ZNF197, BRCA2, GTF2E2, OR5T3, DMTF1, NXF1, REG3A, HTR3E, NTNG2, OR8J1, PROCR, GP6, LRRN4CL,
ELOF1, PTH1R, BTBD19, ZNF581, ZNF580, DRC11L, FOLR2, KRTAP19-3, REELD1, NIPSNAP3A, ARHGAP19, PCDHB12, TNFSF8, CDC42EP1, FXYD2, PPIAL4G, PPIAL4H, KPRP, KRT28, TMEM81, SLF2, TOR3A, ACVRL1, PALMD, NSUN6,
RPL17-C18orf32, NIF3L1, PPIL3, GREB1, METTL14, OTOA, DGUOK, PRAMEF10, VXN, NDUFB4, IL20, RPL22L1, HHIPL2, RHOJ, TMEM219, COX7A2, SLC25A21, BDNF, VKORC1L1, EZHIP, SRI, NPRL3, PAAF1, IPCEF1, EIF5AL1,
INTS9, PSMD12, FER1L6, TNMD, RTN4, ODAM, SLC35B1, CD300LB, OR4C12, ZNF257, KRTAP5-4, CCL7, GCLC, MS4A7, MS4A14, NOC3L, TTC24, ARMC12, PRAMEF8, SLC25A15, SERPINB11, GPRC5D, MYLK, RAB33B, TDRD3,
SLC71A2, OR5L1, PCDHA6, EPX, DNAH8, NR1I3, SIK2, MROH7, GID8, LYZL4, TAS2R13, IL1A, PDE4C, SLCO1B1, TMPRSS15, CLEC3A, APPL2, PTGFR, OR5AS1, NAPSA, GABRR3, PATE3, BRIX1, F2RL2, ZFP91,
KRTAP2-2, KRTAP9-1, VPS13A, SPANXD, REXO2, OR1M1, WFDC9, MAPRE1, SLAMF7, APCS, NAB1, C1QTNF9, PLA2G4B, RPUSD2, OR8K5, PLCG2, CRTAM, PDE8B, CYP2D7, CLTC, SNRNP200, KCNF1, SEPTIN14, MRGPRX1, OR9I1,
RNASEH2A, ZFAND3, PELI2, CHIA, AFF1, UBXN10, COX8A, MPIG6B, SPAG11A, CCDC54, PLB1, GPR149, OR4K14, MEPE, LORICRIN, NRBP1, BRIP1, ST18, OR9A4, FCRLB, CKS1B, SHC1, ANKRD42, BBX, CAPN2,
CWC25, STRADB, FASLG, NME2, DEFB129, CLIC5, SPINK13, CNDP2, SULT1E1, RNF185, FAM107B, SLC26A7, CACHD1, SULT4A1, WDR18, OR6P1, SLC10A2, LONP1, TMPRSS7, POMGNT1, ZNF366, METAP2, KRTAP10-7, CEP44, SCGB2A1,
TFG, MSANTD3-TMEFF1, ENAM, REG3G, TREML4, SPTLC3, SERTM1, KRTAP6-2, HGD, MRPL45, SNORC, GYPC, TRIM69, KCNA2, IGFLR1, SIGLEC9, CCL3L3, CCL3, ACKR4, IDS, ZBTB10, DEFB131A, IFI44L, MON1B, IMPACT,
TBC1D3I, IFI44, TRAK2, OOSP4A, OR11H4, XKR8, MYO3B, LRRTM3, STRA6, FGFBP2, CD163, FUBP3, C1QTNF1, CCL5, PSMB5, NBPF19, GNE, LRRC52, OR5A1, TAAR1, SLCO2B1, TAC4, HSD17B13, OR12D1, CHAMP1,
OR2F2, PARP8, MBOAT4, MCTS2, ABCA13, CLEC7A, ZFP37, ZNF479, CAPN7, VN1R5, LGSN, EBLN2, OR6N1, VEGFD, ENTREP1, OR4D10, FGFBP1, NOX5, DNM3, PCDHB13, GUCY1A1, GDPD2, CHIC1, BBS2, MYSM1,
ANXA2, OR2V1, TTR, RUNX1, CPA4, RASSF6, UGT2B4, CHURC1, NAPG, OR13D1, GYPB, ASCC1, OR4Q3, GFRAL, C4BPB, GATB, GRM1, KRTAP20-1, SEMA6D, OR6C76, DAPK2, DDX60L, R3HDML, TAFAZZIN, TMC3,
VGLL4, TMA7B, GABRA2, CCL15, XCL1, P4HA3, KCNMB3, TPH2, PPP1R2C, ISG15, ZNF367, SLC41A2, AHCYL1, CSF1R, ADNP2, CHEK2, SARAF, AKAP17A, ZBTB21, WFDC3, DNTTIP1, ELOVL5, CFAP144, AVEN, ARL17B,
FAM76B, ARG2, OR6A2, MTHFSD, CDC5L, CENPW, ABCC2, PGBD4, IZUMO1, MOV10L1, TEDDM1, NRBF2, ICA1, SLMAP, GREM2, SEPTIN7, ARSI, PARP2, ZNF512, LRRC8C-DT, CSNK1G2, TSLP, ACOX3, WDR12, NBEAL1,
JOSD1, SSU72, RIPK1, GTF2H1, ZNF184, STEAP1B, PDE7B, KRTAP6-3, DLL1, TXN2, RNF138, MAGEA9, PIDD1, IGFL1, IRGQ, SLC46A1, ITFG2, CCL4L2, HSFX2, MED30, SNX5, CENPS-CORT, NOLC1, ACD, PARD6A,
VAMP7, WASF2, PSKH1, DGKB, MAGOHB, CNN1, AGR3, CCRL2, NUF2, MIURF, NR4A3, ISX, KIAA0319L, RABIF, DCSTAMP, PURB, GPCPD1, SETMAR, SIDT1, MYZAP, INTS7, DTL, MAFG, AIG1, MAS1L,
ACTR1B, BIRC2, SKOR2, DDX42, SH3GL2, SPTBN5, CCNB1IP1, FSTL5, SEC24C, P2RX7, RPP14, HTD2, EPS8L3, PPP2CA, BNIP3L, LRRC31, NAT8, ACTL7B, FANCD2, WDR37, SPINK7, PRR23D2, OXSR1, KLF9, SLC23A1,
CCDC121, RIOK1, INO80B, BET1, TSPYL6, EMC4, PCDHB15, STAM, MFAP4, HOXC10, CDRT4, PWP1, PI16, OR8B3, ZAR1L, GPR42, TCP11, IGFBP2, IL10RA, ZNF548, ADAM30, PIGA, TSC1, POGLUT1, WDR70,
SCOC, MAGEA1, METTL13, PIWIL3, SNRPE, IFNA6, BSND, GABPB2, CDC42SE1, NTRK1, TMPRSS2, RPRD1A, METTL22, DAW1, FMR1NB, UXT, DST, SPDL1, ZNF226, GALR3, HNRNPCL4, DNALI1, ACP2, SPAM1, SIAH1,
REG1B, ACTL7A, AKAP4, RPS13, ICE2, PANX3, CREB5, ZDBF2, KRTAP12-2, UQCC2, OR2A4, NUP107, GPR85, HSD17B3, FAXC, OR4N4C, ATAD3B, DYNLT4, UTS2, OR9Q1, NOL12, STARD3NL, GTF2H2C, SYNPO2L, CSP2,
AGAP4, CST8, ACRV1, LAMA4, DHX36, DNAH1, CHMP4B, LRRC28, DNAJC10, NDUFA6, RHAG, METTL1, WBP11, ZNF543, SUPT3H, ANKRD61, AGXT2, OR4D11, ATN1, PNN, ABCA12, ADCYAP1, GALP, ZNF511, MRPL54,
PAEP, CST9L, PSMA8, CDK15, MRPS23, KRTAP4-9, SLC38A8, ECM1, HEPHL1, ATG101, WASH8P, SPDYE1, CCDC200, C4BPA, HFE, CBR3, CIMIP7, TH, TMEM92, EFR3A, OR13H1, SLC15A5, LMTK2, MUC3B, EDC3,
TRMU, VPS45, HSFX3, HADH, RLF, CASD1, TMT1B, MDFIC, SEMA3C, SLC35D4, ARSG, PCDHA4, WASHC2A, WASHC2C, SLC10A6, SPHK2, RPL18, CXXC5, GLYAT, PACRG, TBX20, ZNF506, DRAXIN, BUD13, EEF1AKMT3,
ARMCX5-GPRASP2, FGF7, KRTAP4-11, APOD, WDHD1, NPPC, LRRN3, LGALS14, GLIPR1, ZFHX3, CALR3, MAGEA6, KRTAP10-11, TSPYL5, KRTAP19-4, HJV, ZNF721, LCE7A, EREG, FAM209B, TCF7L2, GARIN3, MYH10, NDUFA2, MICAL3,
CEP41, SBSN, SEC24D, BAZ2A, CARD14, FAM110B, SEPTIN2, VPS11, PDCD2L, JDP2, MRPL33, MCCC1, ZFYVE26, LOC102724652, CROCC, STX11, IL22RA2, FBXW8, ATAD3A, TLK1, FSBP, TOM1L1, FPR2, IKZF4, P2RY12,
PCDHB6, CLEC4E, MYOCOS, SARM1, SLC38A3, PI3, RTBDN, H1-7, FGF13, NUCKS1, LDHA, DCTN4, TCIM, ERCC1, ODF2, RESP18, ERMP1, TBC1D14, MEX3C, SLC25A41, RARB, RTCB, LGALS7B, IL32, IL22,
MOCS2, SLC36A2, DEPDC1, TCL1A, DCAF15, TUBA3C, SFRP4, OR6S1, NR5A2, ZNF606-AS1, TDRD5, PCDHGB4, SULT1A2, SAXO5, ZNF429, UTY, PGK2, TINAG, UNC45B, EXOSC3, TMCO2, OCIAD1, UBE2V1, SPAG1, ZNHIT1,
SHQ1, UTP23, PPDPFL, AZIN1, ETV2, UBE4A, CCDC198, CAPZA2, ITIH6, RBM25, LGALS9C, TGFBR1, HAPLN1, OR2C3, FSHB, KCNJ1, APOBEC1, HLA-G, CAPNS2, SPATA32, MTMR11, CECR2, GJE1, STAP1, SLC28A1,
ITGB1, IL26, OSGIN2, MAP1LC3C, VPS33A, TEKT5, OR4D2, SCGB1D2, PTHLH, NAA15, LY6E, ATP6V1C2, PCDHGA11, MOGAT3, VIL1, SMIM21, DOC2A, TOMM34, ORMDL3, RNASE12, ZFAND2A, KRT32, CEP85L, OR5T2, CCAR1,
GORASP1, PSME3, TMEM260, ECH1, KIF18A, METTL15, PCDHB1, KIRREL2, CD109, IL13RA2, ZNF830, CLK4, SLC5A2, TEP1, SUSD1, OTUD6B, ZNF212, SPACA5, CCDC70, VRK3, TMPRSS11B, CLDN18, SLC2A14, FAM90A1, OR5AK2,
BAG5, MSANTD3, ATP1A4, TMPRSS11E, TDG, UQCC6, OVCH2, CEP70, OR5W2, OR13A1, KDM1B, TPMT, HSFY1, TAS2R4, ABRA, RP1L1, FLG, INTS8, PRAMEF20, SLC16A12, NDUFB7, CCDC73, FAM184B, SCGB2A2, KRTAP9-6,
ZBTB4, PFKM, GRAMD4, RIMKLB, DNAI7, CX3CR1, GJB4, FREY1, ARGFX, MPP3, CACNA1D, GDAP1L1, NOBOX, OR2B6, MSR1, SDHAF4, ASTL, OTOL1, SIRPB1, VKORC1, NPEPPS, TRIB1, ENTPD4, TRAF1, DTNA,
PRAMEF4, PCDHGC5, SOSTDC1, ICE1, KRTAP21-2, ITGA6, ZNF383, ZNF585B, NEDD8-MDP1, OSBP2, MRPS35, TGM3, TMPRSS11D, GIMAP5, FBF1, COA4, DCAF8L2, NPIPA2, CFHR4, SIRPG, TAS2R46, IRGC, OR8B4, SPNS1, CCDC152,
UBASH3A, PLVAP, KLHL5, STAT2, CTSW, VWA5A, TDRD15, MS4A10, CDKL3, SLCO1B3, NOL10, GTPBP1, HDHD2, SPDYE2, TMPRSS11A, ASB17, PYDC2, UBC, ETFBKMT, NSUN3, DHFR2, RCAN1, SLC47A1, SPAG11B, TIMM10,
DPH3, UTS2R, FCGR1A, SFTA2, ANO3, TMEM33, NME5, EIF4B, EFCAB13, OSTN, SLC36A3, PSMD11, TBATA, OR7G3, SNTN, GNG10, GARIN1B, TRMT1L, TRIM15, LCE3B, SPDYE2B, SPATA19, SPRR2D, OR2S2, TRIM61,
TMEM156, CFAP65, KRTAP13-3, FRMPD2, SPATC1, SOFU1, GSTK1, TEX36, APOL3, UGT2B11, BZW2, SKAP2, BUB1B-PAK6, PNPLA3, COL6A3, SH2D2A, DENND2C, TMPRSS11F, TAF11L3, SLITRK5, F12, TRH, TNP1, C2CD5, CUL2,
IFITM10, P2RY8, STRIP1, OR9K2, SCARA5, ZNF678, CCL22, OR52E4, MAGEB1, OR2B8, SPRR3, INPP5D, MIPOL1, OR10G7, RTF1, STS, GCNT2, NEDD9, RWDD2A, ERICH3, VCY1B, CATSPERT, OR4Q2, ANXA10, PPM1A,
TMC1, TARP, SMAD4, WDR7, IFIT3, PRAMEF15, GPR107, UBIAD1, PDK2, EVPLL, IL38, COL5A2, OR5B2, VN1R2, CDCA3, PRDM9, TFDP3, NEK9, AADACL3, SNX29, NPIPB2, NUP155, DUSP11, SLC2A3, KRTAP9-9,
CASP12, DUSP22, ZNF627, OR4C16, ITPR3, BNIPL, PCDHA11, ADAM18, CDNF, HSPA14, MSANTD7, TINAGL1, OR10A5, TAL2, SEMA4B, SGSM1, TMEM207, KRTAP22-1, NSMCE2, WASHC5, ZNF41, IMPG1, RNF112, GIMAP6, CELA3A,
ODAPH, CFTR, TMSB4X, ZWINT, KCNJ6, UGT2A1, ABHD6, PPP2CB, EXOC5, OPN4, OR1J1, CCL20, VWA3A, RPS27, RANBP3L, ZFP42, SELENOF, CLEC6A, OR2B11, ZDHHC9, GPR160, PHOSPHO2, KLHL23, CFAP210, CYP2S1,
OR5BS1, GALNTL5, MLST8, PRAMEF9, RNASE1, TTK, PPIAL4D, NPIPB11, NOX1, SLC22A2, LCE4A, ARTN, LIPJ, CLDN12, OR10G8, SSX1, ARL5B, ZNF276, OPN3, TAS2R9, DCTN3, TBL1XR1, METTL18, CDK10, KRTAP19-1,
LIN52, SPRR1A, PBDC1, CCT2, PRR32, MPG, ABHD16A, EHF, RBM28, LIPN, SLC10A4, KRTAP9-7, TRAPPC3L, ELANE, GNAS, SNRNP35, NUDT16, OCM2, CCDC144A, GTSF1L, TGM7, BTBD16, USP17L10, NUMB, ORC3,
PATJ, MXD3, OR5H6, DNAJB9, ARHGAP33, SCCPDH, DYNLL2, RGS21, OARD1, NBDY, SPATA12, THSD4, RNGTT, ETS2, MMACHC, CLIP4, OR10A2, SLC10A3, BUB1, IQCF2, SMOX, CLN5, TMEM52B, SPMIP11, CD36,
MRPS17, ABCC1, KRTAP11-1, SERP1, TNFSF11, SPATS2, OR52E5, AKR1C2, SAP30, PLOD1, CDK5RAP3, SULT2A1, TNIP1, KCNA10, PPFIA1, SCYGR3, NAT10, SIGLEC11, SP2, ULBP3, SNTB1, ZNF358, UBE3C, ZNF862, HSBP1,
SLC43A3, SMR3A, MTCL3, RPS4Y2, ZNF845, PCDHGA4, FAM181A, SLC2A9, NLRP10, NOXRED1, SPATA31G1, FCRL6, CDC20B, FAM184A, CTAGE9, CTAGE6, HLA-B, DPY30, GNA15, GREM1, PLCD4, OR10G3, OSBPL2, DEFA4, TTBK1,
IQCJ-SCHIP1, ZNF485, OR2H1, OR11A1, FMN2, GRIA4, KLRC3, MT1HL1, VBP1, RBM44, PLEKHG7, HINT1, PABPN1, KRTAP10-12, KGD4, VWA2, ZNF891, ZNF10, UQCC4, RAB5B, DCAF4L2, ODF1, BPNT1, ATP2C1, HTN3,
CHST11, CLEC5A, CFAP107, RPL19, KCTD11, TACC2, PRMT9, CDS2, CIITA, KRT79, KIF20B, PHOX2B, ZNF382, NCAN, CLDN25, PAFAH2, OR52I2, RGS7BP, SPACA3, OR5P2, KRTAP22-2, GPSM3, ZNF596, CEP120, MRC1,
KIR2DL4, KLHDC8B, GEMIN8, TBX22, MDM4, OR1A1, CYP4A22, USP43, OR4P4, TUBAL3, PTS, BEND2, KRTAP4-12, NPPA, OR13C9, OR51G2, SLC10A5, BMERB1, CTSH, OXCT2, AFG3L2, SLC16A7, HAUS4, GIMD1, ARL9,
H2BN1, AKR1E2, WNT5B, HNRNPA1L2, SCAF1, PRM3, DENND6A, B4GALT3, CD6, CALCB, LMAN2, KLC1, GAGE12B, LTBP4, CRISP3, TPBG, GSPT2, TRIM5, OR56A3, MSMO1, OR5AP2, ATG13, PLD3, CRACR2A, LGALSL,
RANBP17, SV2B, GPN2, KRTAP27-1, ZFYVE16, PEX5L, MPEG1, ARF4, IQCF5, SLC26A3, FLYWCH1, MAN2B1, WDR83, OR8K3, MAGEA10, BCHE, ZNF529, EIF4EBP2, MAST2, VCF1, SH2D1B, GFM2, ASXL1, ANXA8L1, PIN4,
RHOD, STOML1, PML, PPP1R42, CYSRT1, C1QTNF5, SEC14L2, CBLIF, OR52D1, MRPL50, GSDMC, DEUP1, B3GALT2, CLCA4, ARHGEF10, CYBRD1, OR1G1, DNAJC18, APOBR, SNRPA, KRT40, SLC28A2, NQO2, FLRT3, PRDM1,
TNF, GRID2, ANKRD42-DT, MAFF, OR2G2, APOBEC2, CD68, TRIQK, GJA9, URM1, FAM163A, CRHBP, DVL3, HBE1, OR51B5, HBG2, SYK, FGF23, LRTM3, UBQLNL, MAGEA8, CA1, NR1H3, OMD, SLC46A3,
CHCT1, AADACL2, SLC6A4, DOT1L, SPATA16, MTNR1B, COL10A1, FPR3, GSTM4, COPS2, AP3S1, PRKAR1A, IFITM2, TAS1R2, FMNL1, TAS2R10, TUBB3, RPS24, MRO, CLCN4, RAB11FIP5, ATP6AP2, ATP10A, RPAP3, ABCB4,
CER1, SYT14, DCTN6, ANXA9, SKA1, ZNF83, LYG2, ZAN, SCART1, CTTN, SLC31A1, TTC12, RGS18, CYP4V2, ZNF3, CDYL, PRDX5, CDH17, KCNJ9, MATN1, PAGE5, GYS2, DUT, RBMY1D, CCDC159,
ZSCAN9, SRP72, CEMIP2, SLC68A1, MAGEB6, RAB9B, OR4N5, PCDHB5, OR5D16, PLEKHF2, OR6N2, APOBEC3C, GPR34, TAS2R1, MAP1LC3A, HAL, OOSP2, PGC, ZFHX4, OR2G3, GPX2, USP25, PCDHB11, SLC25A42, CHAF1A,
CYP27A1, SBDS, KLHL22, CNOT9, OR14J1, BRWD1, CALU, GPR22, DHRS11, TOM1, MX1, ZNF800, NMS, OTUD6A, SLC22A13, TTF2, USH1C, RPA4, DDI2, GMNC, OR52N2, TOB1, RHOBTB2, M6PR, DRD2,
PM20D2, HSD11B1, USP1, S100A2, ANKRD55, TCF3, TCHH, FAM219B, VSX2, CCR6, ELMO2, ZNF486, LIPE, YJU2B, SLC4A5, RETN, CASP4, LALBA, RPS27L, ASB16, NXPE2, TMEM201, TMEM91, NEU3, PLPPR5,
LAMP5, ALAS2, LGALS3, CA2, GNG8, DCDC2C, SPZ1, SPPL2C, TECRL, CSRP1, LRIT1, FBXO8, PAPPA, IGSF11, CHRNB1, CCDC183, MYADML2, CENPI, BHLHE22, BLOC1S2, ABCB7, UPRT, SLC27A4, BPIFA1, IFNK,
LCE1D, WFDC10B, AMPD3, ARSF, MDFI, SHBG, CRNN, PCMT1, AGO3, MAGEB3, NR1I2, FFAR4, ALDH8A1, MDH1B, FASTKD2, INSL4, GBP2, ADAT3, SCAMP4, RPS21, ST6GAL1, EPC2, RCOR3, PROC, ZSCAN21,
RAP2C, IFRD1, LRIT2, IL34, NIPA1, RINL, PSORS1C1, QSOX1, ZSCAN30, MACC1, CRYAB, DHRS2, EPGN, NUDT19, FPR1, OR6C1, TNFRSF17, TRIM60, SAMSN1, FAM110A, DOP1A, MMEL1, DEFB104B, TCP11L2, LGR6,
TRPV3, ZIM3, ITM2B, HTR2C, MYRFL, ERP29, IL17B, FMO1, PMP2, RNF133, BEST4, MRPL42, CD80, SLC8A1, KRTAP5-2, TRIM77, HLA-E, LRP5, MXD1, EIF1AX, ZNF45, ZIK1, FCAR, TASOR2, CRYGS,
ING4, ELAPOR1, PZP, IBTK, GPNMB, MRAP2, ANXA1, OR2F1, TAB2, FBXO25, KANSL1, TEAD1, RNF44, DDX10, DUSP8, ATP9B, RHOQ, ESYT2, CCL8, HAUS5, FAHD2B, DDX51, NOC4L, CCM2, SPATA24,
ZC3H4, OTUD7A, SLC9A7, ANAPC10, CCL4, GTF3C1, PDE7A, PKN1, TFCP2, RSL24D1, OR2M5, TBC1D25, CLSTN2, RAD23A, RALGAPA1, ZFYVE27, AASDH, TGIF2LY, TGIF2LX, TTYH1, ATP6V0A1, OGT, NEDD1, RRP1B, CMIP,
FAM187B, LGR5, BRAF, MAP3K10, SND1, RALA, SLITRK6, RBM42, YME1L1, IZUMO2, NDUFA11, FAM151A, TAS2R38, EBF4, SMIM29, UGGT2, PABPC1L2A, MRPL55, GLOD4, MRM3, EGLN2, CDADC1, PCSK6, MGLL, ABI2,
NSMF, ZNRD2, RAB43, HOMER1, IGBP1, BEND6, RAB11FIP3, TMEM9, PRC1, MVK, ENKUR, TRA2A, CDIP1, CLU, OGDH, SYNGAP1, GPBP1, HNRNPH2, ACAD9, PHF24, TGIF1, CLTB, PCED1B, PRRG4, PTPRA,
MPZL3, CBLL1, CPNE8, CUBN, OCEL1, OR4E1, RNF166, CTU2, SLC9A1, TRMO, IP6K3, NDUFA10, TMIGD2, SLC35G4, H2AB2, PLAU, TMEM128, RIMS1, ZNF511-PRAP1, SMLR1, GUCA1C, SNUPN, RCHY1, KRT15, NRG1,
SERPINC1, SLC49A4, OR3A1, RNPS1, DEPDC5, XKR6, SCFD2, VPS37B, RDM1, SLC12A5, ZNF25, RFFL, MYCBPAP, CADPS2, GLIPR1L2, PARP11, NME1, SELENOK, DDX19A, NUP133, USP9X, MFAP3L, CPNE6, KLHDC7A, RPLP0,
TOMT, CALD1, ZNF501, NDUFB6, MORN3, ZPR1, CYTH4, DOP1B, PDE4A, SPINT2, TRA2B, ZNF735, ARRDC4, ZNG1A, MARCHF1, CDC25C, SETD7, CAPN11, PFN3, CIC, CPA5, DEFB119, PNPLA2, ALDH18A1, TSPY10,
RSPH1, DHX40, MROH5, CFI, ILRUN, DPP6, ZNF439, TECR, DRICH1, FARSA, AUNIP, CLEC2D, CPM, FAM216B, GGPS1, THBS2, HSD3B7, BLTP1, DMXL1, NAALAD2, SLC61A1, ATP6V0A4, GLMN, DDX28, SNPH,
ESS2, SIDT2, SLC25A45, ANKRD22, LYSMD3, LRRTM2, UBAP1, RNF139, MYD88, FARS2, LYRM4, USP29, SYS1, MAOA, NF1, RANBP6, ACLY, ODAD4, SLC45A1, MYH4, ZIM2, PEG3, CMTR1, ECM2, UBAP2,
RIPK2, GGACT, PBK, PPT1, PDHX, TMEM150B, UGT1A8, VPREB1, CSF2RB, TNFRSF19, PDIA3, SUV39H2, AGBL1, NNT, LARP7, FSCN1, PSMA4, PPA2, PFAS, DHCR7, RAB3A, UBE2S, KRT33B, NDUFV2, DCLK1,
CES5A, AMZ1, IL19, OR2T5, OR5D14, RIC8B, RCN3, MNDA, EQTN, KRTAP21-1, ZNF84, PTPN11, RFC3, THNSL1, DGCR6L, CCPG1, PIERCE2, PLEKHG1, FCER1A, COG8, IMPDH2, PPIAP39, CIPC, ANAPC16, OR8G3
